leading edge of lamellipodium (GO:0061851)
Mus musculus, miEAA, GO Annotations indirect mature

microRNAs (1):
- mmu-miR-297a-5p
